# SPIPETHIANE

Organism: Homo sapiens
Source: Probes & Drugs

Targets (7):
- DRD2 (dopamine receptor D2): biochemical pActivity 4.98
- HTR2B (5-hydroxytryptamine receptor 2B): biochemical pActivity 5.12
- HTR2C (5-hydroxytryptamine receptor 2C): biochemical pActivity 5.12
- HTR2A (5-hydroxytryptamine receptor 2A): biochemical pActivity 5.12
- SIGMAR1 (sigma receptor chaperone 1): biochemical pActivity 8.67; cellular pActivity 9.23
- TMEM97 (transmembrane protein 97): biochemical pActivity 8.19
- CHRM2 (cholinergic receptor muscarinic 2): biochemical pActivity 4.97
